Organism: Homo sapiens
Source: DrugCentral

Targets (19):
- DRD2 (dopamine receptor D2): antagonist; mechanism of action; pKi 9.602; gpcr
- ADRA2A (adrenoceptor alpha 2A): pKi 5.954; gpcr
- DRD3 (dopamine receptor D3): pKi 9.027; gpcr
- HRH1 (histamine receptor H1): pKi 6.28; gpcr
- ADRA1D (adrenoceptor alpha 1D): pKi 9.175; gpcr
- KCNH2 (potassium voltage-gated channel subfamily H member 2): pIC50 7.49; ion channel
- SCN3A (sodium voltage-gated channel alpha subunit 3): pIC50 6.13; ion channel
- HTR2A (5-hydroxytryptamine receptor 2A): antagonist; mechanism of action; pKi 9.132; gpcr
- ADRA2B (adrenoceptor alpha 2B): pKi 6.996; gpcr
- CHRM5 (cholinergic receptor muscarinic 5): pKi 5.782; gpcr
- DRD4 (dopamine receptor D4): pKi 9.076; gpcr
- CHRM4 (cholinergic receptor muscarinic 4): pKi 6.27; gpcr
- SCN1A (sodium voltage-gated channel alpha subunit 1): pIC50 6.13; ion channel
- HTR2C (5-hydroxytryptamine receptor 2C): pKi 6.623; gpcr
- HTR2B (5-hydroxytryptamine receptor 2B): pKi 6.069; gpcr
- HTR1A (5-hydroxytryptamine receptor 1A): pKi 6.86; gpcr
- SCN2A (sodium voltage-gated channel alpha subunit 2): pIC50 6.13; ion channel
- ADRA2C (adrenoceptor alpha 2C): pKi 6.592; gpcr
- DRD1 (dopamine receptor D1): pKi 6.263; gpcr

Compound: droperidol
